Pathway: monoterpenoid biosynthetic pathway
Species: Homo sapiens
Database: Rat Genome Database Pathway Ontology annotations
Description: Those metabolic reactions involved in the synthesis of monoterpenoids. Terpenoids are a large class of naturally-occurring organic chemicals. They are derived from five-carbon units and are modified in manifold ways.
Identifier: PW:0000166
Parent terms: is a terpenoid biosynthetic pathway
Evidence codes: IEA electronic annotation

Genes annotated directly: IEA from KEGG (24):
AOX1 NMNAT1 CD38 NAPRT NNMT NUDT12 NT5C NAMPT NT5C1A NADSYN1 NT5E BST1 NT5M NT5C1B NMNAT2 NNT NMNAT3 NT5C3A QPRT NADK ENPP1 PNP ENPP3 NT5C2
